# Familial Hyperalphalipoproteinemia

Organism: Homo sapiens
Source: Orphanet rare diseases and associated genes

Associated genes (3):
- APOC3 (apolipoprotein C3): disease-causing germline mutation(s) (loss of function), PMID:23701270
- CETP (cholesteryl ester transfer protein): disease-causing germline mutation(s) (loss of function), PMID:34207236
- SCARB1 (scavenger receptor class B member 1): disease-causing germline mutation(s), PMID:21480869

Identifier: ORPHA:181428
Parent terms: is a Rare hyperlipidemia
